Organism: Caenorhabditis elegans
Source: Gene Ontology annotations
Aspect: biological process
Evidence codes: IEA electronic annotation

Genes annotated directly (1):
- coq-1 (All trans-polyprenyl-diphosphate synthase PDSS1): involved in, IEA

Further genes annotated to more specific terms (11):
coq-4 prmt-4 coq-8 rad-8 coq-6 clk-1 coq-3 nduf-9 coq-2 coq-5 prmt-6

GO term: quinone biosynthetic process
The chemical reactions and pathways resulting in the formation of quinone.
Identifier: GO:1901663
Synonyms: quinone anabolism; quinone biosynthesis; quinone formation; quinone synthesis
Parent terms: is a ketone biosynthetic process; is a quinone metabolic process
Child terms with annotated genes: ubiquinone biosynthetic process (12)
